Gene list: TG(14:1(9Z)/18:1(9Z)/20:2n6)
Species: Homo sapiens
Database: Harmonizome dataset HMDB Metabolites of Enzymes
Link: http://www.hmdb.ca/metabolites/HMDB47964
Set type: metabolite
Association: protein-metabolite associations by manual literature curation
Measurement: association by literature curation

Genes (34):
APOA1, APOA4, APOA5, APOB, APOC3, APOE, CD36, CEL, CES1, CETP, CPT1A, CPT1B, CPT2, DGAT1, DGAT2, LIPA, LIPC, LIPE, LIPF, LIPG, LPL, MGLL, MOGAT1, MOGAT2, MOGAT3,
MTTP, P4HB, PLB1, PNLIP, PNLIPRP1, PNLIPRP2, PNPLA3, PNPLA4, SLC27A1
